# RNA localization to Cajal body

Organism: Homo sapiens
Source: Harmonizome dataset GO Biological Process Annotations 2025
Set type: biological process
Association: gene-biological process associations from curated gene annotations
Measurement: association by literature curation

Genes (11):
- CCT2 (chaperonin containing TCP1 subunit 2)
- CCT4 (chaperonin containing TCP1 subunit 4)
- DKC1 (dyskerin pseudouridine synthase 1)
- NAF1 (nuclear assembly factor 1 ribonucleoprotein)
- NHP2 (NHP2 ribonucleoprotein)
- NOP10 (NOP10 ribonucleoprotein)
- RUVBL1 (RuvB like AAA ATPase 1)
- RUVBL2 (RuvB like AAA ATPase 2)
- SHQ1 (SHQ1, H/ACA ribonucleoprotein assembly factor)
- TCP1 (t-complex 1)
- WRAP53 (WD repeat containing antisense to TP53)

Link: http://amigo.geneontology.org/amigo/term/GO:0090670
